Organism: Caenorhabditis elegans
Source: WormBase development annotations (part 2 of 2)
Further genes annotated only to more specific terms: 689

Genes expressed at this stage, continued:
- pat-9: WBPaper00041122
- pax-1: WBPaper00037040
- pax-3: WBPaper00049356
- pcm-1: WBPaper00032321
- pdi-3: WBPaper00005704
- pdr-1 (E3 ubiquitin-protein ligase parkin;RBR-type E3 ubiquitin transferase;Ubiquitin-like domain-containing protein): WBPaper00026844
- perm-2: WBPaper00055058
- perm-4: WBPaper00055058
- pes-1: WBPaper00001926; WBPaper00042262
- pes-2.1: WBPaper00001752
- pes-5: WBPaper00001752
- pes-9: WBPaper00001752
- pfn-1: WBPaper00026958
- pgl-1: WBPaper00024251
- pgl-3: WBPaper00024251
- pgp-1: WBPaper00001717
- pgp-12: WBPaper00006525; WBPaper00024561; WBPaper00026805
- pgp-2: WBPaper00028970
- pgp-3: WBPaper00001717
- pha-1: WBPaper00002047
- pha-4: WBPaper00002565; WBPaper00003134; WBPaper00037946; 1 more
- phg-1: WBPaper00005230
- phy-3: WBPaper00005253
- pid-3: WBPaper00056833
- pig-1: WBPaper00027680
- plk-1: WBPaper00004215
- plp-1: WBPaper00026935
- plst-1: WBPaper00051087
- plx-2: WBPaper00006490
- pmt-1: WBPaper00038215
- png-1: WBPaper00035880
- pnk-4: WBPaper00000873
- pop-1: WBPaper00002330; WBPaper00002998; WBPaper00029055
- pph-5: WBPaper00040142
- ppk-3: WBPaper00027709; WBPaper00030839
- pps-1: WBPaper00027123
- pqbp-1.1 (WW domain-containing protein): WBPaper00032449
- prdx-2: WBPaper00032399
- prg-1: WBPaper00031961; WBPaper00031962
- prg-2: WBPaper00031962
- prkl-1: WBPaper00044287; WBPaper00051142
- prmt-1: WBPaper00044350
- prx-1: WBPaper00004835
- prx-6: WBPaper00004835
- pst-2: WBPaper00035477
- ptc-3: WBPaper00037993
- ptr-4: WBPaper00062109
- ptrn-1: WBPaper00055012
- pud-2.1: WBPaper00042533
- pud-2.2: WBPaper00042533
- puf-5: WBPaper00051310
- pxf-1: WBPaper00024891
- pxn-2 (Peroxidasin homolog pxn-2): WBPaper00037647
- R09B5.11: WBPaper00042558
- ral-1: WBPaper00038000
- rbd-1: WBPaper00006468
- rbr-2: WBPaper00049157
- rbx-1 (RING-box protein 1): WBPaper00006218
- rcan-1: WBPaper00005829
- rcq-5: WBPaper00006268
- rdy-2: WBPaper00028924
- ret-1: WBPaper00005282; WBPaper00050392
- rfp-1: WBPaper00006398
- rgr-1: WBPaper00005433
- rhr-1: WBPaper00027209
- rhr-2: WBPaper00027209
- rig-6: WBPaper00041705
- rin-1: WBPaper00043985
- rme-2: WBPaper00006236
- rml-4: WBPaper00049393
- rnf-113: WBPaper00038444
- rnf-5: WBPaper00024208
- rnh-1.0: WBPaper00027023
- rnp-4: WBPaper00006367
- rnp-8: WBPaper00033205
- rnt-1: WBPaper00031355
- rol-3 (Protein roller-3): WBPaper00006525; WBPaper00042458
- rpl-11.2: WBPaper00024924
- rrc-1: WBPaper00029289
- rsa-1: WBPaper00028993
- rsa-2: WBPaper00028993
- rsd-2: WBPaper00045809
- rsp-1: WBPaper00001821; WBPaper00004261
- rsp-2: WBPaper00004261
- rsp-4: WBPaper00004261
- rsp-5: WBPaper00004261
- rsp-6: WBPaper00004261; WBPaper00005281
- ruvb-1: WBPaper00030929
- sad-1: WBPaper00004523
- samp-1: WBPaper00045548
- sams-1: WBPaper00038215
- sas-4: WBPaper00005739
- sax-1: WBPaper00004340
- sax-3: WBPaper00051142; WBPaper00053739
- sax-7: WBPaper00004840
- sca-1: WBPaper00004979
- scc-1: WBPaper00004722
- scc-3: WBPaper00006112
- scl-2: WBPaper00040808
- sdc-3: WBPaper00001691
- sea-1 (T-box transcription factor 18): WBPaper00026779; WBPaper00029055
- sea-2: WBPaper00038300
- sel-8: WBPaper00004207
- sem-2: WBPaper00038130
- sem-4: WBPaper00053860
- sem-5 (Sex muscle abnormal protein 5): WBPaper00027119
- ser-3: WBPaper00028562
- set-1: WBPaper00005352
- set-2: WBPaper00005020; WBPaper00032309; WBPaper00060014
- set-21: WBPaper00064543
- set-25: WBPaper00064543; WBPaper00055784
- set-32: WBPaper00064543
- set-4: WBPaper00050801
- shn-1 (Protein shank): WBPaper00006456
- sip-1: WBPaper00002615; WBPaper00046847; WBPaper00060685
- sir-2.1: WBPaper00026947
- sir-2.3: WBPaper00042106
- skp-1: WBPaper00005345
- skr-7: WBPaper00026926
- slcf-2: WBPaper00000873
- sma-1: WBPaper00003094; WBPaper00025184; WBPaper00061648; 1 more
- sma-3: WBPaper00005567
- sma-5: WBPaper00025246
- smi-1: WBPaper00028478
- sna-3: WBPaper00064201
- snap-29: WBPaper00005281; WBPaper00038394
- snf-12: WBPaper00038424
- sng-1: WBPaper00039786
- snr-1: WBPaper00005457; WBPaper00026926
- sop-2: WBPaper00005924
- sor-1: WBPaper00027128
- sor-3: WBPaper00028988
- spc-1: WBPaper00005321
- spd-2: WBPaper00013411
- spd-5: WBPaper00005565
- spon-1: WBPaper00032007
- spr-3 (Suppressor of presenilin protein 3): WBPaper00005903
- spr-5: WBPaper00005564
- sptf-3 (Specificity protein transcription factor 3): WBPaper00027683; WBPaper00029055; WBPaper00043906
- sqst-1: WBPaper00042320; WBPaper00046045
- sqt-3: WBPaper00000746; WBPaper00000748
- sqv-2: WBPaper00026630
- srgp-1: WBPaper00037900
- srh-2: WBPaper00002197
- sri-19: WBPaper00031003
- ssu-1: WBPaper00027189
- sta-1: WBPaper00027021
- sta-2: WBPaper00038424
- stam-1: WBPaper00040092
- stau-1: WBPaper00041771
- stip-1: WBPaper00029100
- sun-1: WBPaper00006526
- sup-1: WBPaper00041593
- sup-37: WBPaper00041001
- swt-3: WBPaper00051525
- syd-1: WBPaper00005543
- T27A8.2: WBPaper00005281; WBPaper00029055
- tasp-1: WBPaper00053902
- tat-1: WBPaper00037899
- tat-3: WBPaper00032240
- tat-5: WBPaper00032240; WBPaper00040428
- tax-6: WBPaper00024454
- tba-1: WBPaper00002044; WBPaper00002176; WBPaper00002275
- tba-2 (Tubulin alpha-2 chain): WBPaper00001859
- tba-6: WBPaper00013115
- tbb-2: WBPaper00002044; WBPaper00006305; WBPaper00027758
- tbg-1: WBPaper00028890
- tbx-2: WBPaper00044033; WBPaper00046655
- tbx-8: WBPaper00024194; WBPaper00029055
- tbx-9: WBPaper00024194
- tdp-1: WBPaper00040603
- ten-1: WBPaper00036313
- tfg-1: WBPaper00032029
- tiam-1: WBPaper00041074
- tiar-1: WBPaper00040559
- tlk-1: WBPaper00006181
- tln-1: WBPaper00050698
- tmem-135: WBPaper00037872
- tni-4: WBPaper00006358
- tofu-6 (Embryonic developmental protein tofu-6): WBPaper00028911; WBPaper00056833
- top-1 (DNA topoisomerase 1): WBPaper00004689; WBPaper00040927
- tpst-1: WBPaper00024673
- trr-1: WBPaper00013412
- trx-1 (Thioredoxin-1): WBPaper00046530
- tsp-21: WBPaper00046810
- tyms-1: WBPaper00026791; WBPaper00040804
- ubc-25: WBPaper00005882
- ubq-1: WBPaper00001535
- ubq-2: WBPaper00002284
- uev-1: WBPaper00037956
- ufd-2: WBPaper00024334
- uggt-1: WBPaper00027758; WBPaper00040397
- uggt-2: WBPaper00040397
- unc-103: WBPaper00005799
- unc-108 (Ras-related protein Rab-2): WBPaper00031470
- unc-112: WBPaper00004212
- unc-119: WBPaper00002306
- unc-130: WBPaper00004380
- unc-15: WBPaper00001014; WBPaper00001245
- unc-37: WBPaper00036225
- unc-39: WBPaper00024327; WBPaper00029055; WBPaper00050496
- unc-44: WBPaper00050654
- unc-51: WBPaper00002050
- unc-53: WBPaper00032514
- unc-54 (Myosin-4): WBPaper00002044; WBPaper00026926
- unc-59: WBPaper00058988
- unc-60: WBPaper00003529; WBPaper00005168; WBPaper00005824
- unc-62: WBPaper00042092
- unc-71: WBPaper00002626
- unc-78: WBPaper00038403
- unc-83: WBPaper00005053
- unc-85: WBPaper00031891
- unc-86 (Transcription factor unc-86): WBPaper00001357
- unc-94: WBPaper00045038
- unc-97: WBPaper00003361
- utx-1: WBPaper00041072
- vab-1: WBPaper00003843
- vab-10: WBPaper00061648
- vab-2: WBPaper00003843; WBPaper00044067
- vab-3: WBPaper00002236
- vab-7: WBPaper00002462
- vab-8 (Kinesin-like protein vab-8): WBPaper00003058
- vang-1: WBPaper00051142
- vha-1: WBPaper00040818
- vha-5: WBPaper00004842
- vha-6 (V-type proton ATPase 116 kDa subunit a 3): WBPaper00004842
- vha-8: WBPaper00006007
- vhl-1: WBPaper00031981
- vhp-1 (Tyrosine-protein phosphatase vhp-1;protein-tyrosine-phosphatase): WBPaper00024218
- vig-1: WBPaper00032200
- vms-1: WBPaper00037927
- vps-18: WBPaper00032272
- vps-32.1: WBPaper00033139
- vps-34: WBPaper00005216
- vps-35 (Vacuolar protein sorting-associated protein 35): WBPaper00027192
- W07G4.5 (RILP-like protein 1): WBPaper00042170
- wdr-5.1 (WD repeat-containing protein wdr-5.1): WBPaper00032309
- wdr-62: WBPaper00061648
- wee-1.1: WBPaper00003510; WBPaper00045713
- wee-1.3: WBPaper00005504; WBPaper00045850
- wht-2: WBPaper00058992
- wrn-1: WBPaper00024206
- wrt-2: WBPaper00055389
- wrt-5: WBPaper00003717
- wrt-6: WBPaper00003717
- wrt-8 (Warthog protein 8 N-product): WBPaper00003717
- wsp-1: WBPaper00005843
- wts-1: WBPaper00034726
- xbp-1: WBPaper00024285
- xnd-1: WBPaper00048566
- xnp-1: WBPaper00024692
- xol-1: WBPaper00002107
- xpa-1: WBPaper00005436
- xpf-1: WBPaper00024359
- Y97E10AR.2: WBPaper00031003
- yap-1: WBPaper00041976
- zfp-1: WBPaper00005281; WBPaper00041863
- ZK792.7 (Calcineurin-like phosphoesterase domain-containing protein;Inner membrane protein): WBPaper00031003
- ztf-25: WBPaper00029055; WBPaper00038390

Genes expressed at this stage: WBPaper00000748 (6):
- col-11
- rol-8 (Cuticle collagen 6)
- col-10 (Cuticle collagen 10)
- col-3 (Nematode cuticle collagen N-terminal domain-containing protein)
- col-13 (Cuticle collagen 13)
- col-14 (Cuticle collagen 14;Nematode cuticle collagen N-terminal domain-containing protein)

Genes expressed at this stage: WBPaper00002044 (8):
- hsp-1 (Heat shock protein hsp-1)
- eef-1A.1 (Elongation factor 1-alpha)
- ama-1 (DNA-directed RNA polymerase II subunit RPB1)
- cdk-1 (Cyclin-dependent kinase 1)
- skn-1 (BZIP domain-containing protein;Protein skinhead-1)
- inf-1 (Eukaryotic initiation factor 4A)
- hil-3 (Histone H1.3)
- dpy-30 (Dosage compensation protein dpy-30)

Genes expressed at this stage: WBPaper00002318 (10):
K02D10.1, B0228.7, rabr-1, unc-32, rpia-1, fozi-1, F54C9.9, eif-3.D, ZK643.2, F22B7.9

Genes expressed at this stage: WBPaper00002373 (4):
cpr-3, cpr-6, cpr-4, cpr-5

Genes expressed at this stage: WBPaper00004927; WBPaper00005825; WBPaper00042278 (5):
mir-35 mir-36 mir-37 mir-39 mir-40

Genes expressed at this stage: WBPaper00005281 (128):
clec-78, bub-1, phlp-2, vdac-1, F44A2.5, pef-1, F26A3.5, ced-11, M03C11.3, ran-2, dnj-10, R13H4.5, pcyt-2.2, prx-19, set-17, egl-15, ajm-1, viln-1, M70.5, bbs-5, shc-2, pycr-4, nhr-66, C29H12.6, pfk-1.1,
rbc-1, meg-3, fbxb-103, F41C3.2, rskd-1, F46C5.6, btbd-10, mdt-28, nhr-79, rpn-2, mcm-2, hrpc-1, npp-1, wnk-1, Y70G10A.3, his-60, nhr-1, dhs-31, K02E10.4, rpl-5, F10E7.9, num-1, sel-2, C48B6.2, F19F10.11,
W05B10.4, pccb-1, mmad-1, rsks-1, lonp-2, casc-3, rplp-2.2, srh-220, nud-2, F44B9.2, math-42, rgs-3, dhs-21, pqn-21, mrp-5, nhr-127, mage-1, aspm-1, K05C4.3, acs-11, T21C12.4, rpl-10L, K12B6.4, nsun-1, F53H8.3,
ZK973.1, tag-250, bath-38, pir-2, slc-9B.1, dut-1, attf-5, Y105C5B.19, capg-2, gei-18, ifg-1, kin-31, slcr-46.1, cct-6, rsr-1, hpo-10, efk-1, R09A8.5, C11E4.6, nhr-168, ceh-88, sre-51, hcp-3, din-1, pcs-1,
F13H8.2, ztf-11, glna-1, F57A8.1, F09C8.2, kin-32, R12E2.7, F41C3.8, C06A6.2, H10E21.1, gmeb-2, memb-1, W05F2.4, F57C9.4, sdpn-1, F01F1.2, ztf-18, bath-44, glb-6, F53B3.3, C04F5.8, alh-9, W01G7.4, Y61A9LA.1, vps-45,
C16C10.4, arrd-6, tcl-2

Genes expressed at this stage: WBPaper00005457 (6):
snr-2 snr-3 snr-4 snr-5 snr-6 snr-7

Genes expressed at this stage: WBPaper00005754 (5):
- far-3 (Fatty-acid and retinol-binding protein 1)
- far-5 (Fatty-acid and retinol-binding protein 1)
- far-6 (Fatty-acid and retinol-binding protein 1)
- far-2 (Fatty-acid and retinol-binding protein 2)
- far-1 (Fatty-acid and retinol-binding protein 1)

Genes expressed at this stage: WBPaper00005825 (9):
- mir-2 (ncRNA)
- mir-230 (ncRNA)
- mir-231 (ncRNA)
- mir-233 (ncRNA)
- mir-46 (ncRNA)
- mir-47 (ncRNA)
- mir-64 (ncRNA)
- mir-65 (ncRNA)
- mir-70 (ncRNA)

Genes expressed at this stage: WBPaper00005825; WBPaper00042278 (32):
mir-124, mir-232, mir-234, mir-235, mir-238, mir-239.1, mir-239.2, mir-242, mir-243, mir-244, mir-250, mir-251, mir-252, mir-49, mir-50, mir-58.1, mir-60, mir-61, mir-62, mir-63, mir-66, mir-67, mir-72, mir-73, mir-74,
mir-75, mir-76, mir-79, mir-80, mir-81, mir-86, mir-87

Genes expressed at this stage: WBPaper00005825; WBPaper00036127; WBPaper00042278 (4):
mir-51 mir-54 mir-55 mir-56

Genes expressed at this stage: WBPaper00006412 (4):
nhr-23 nhr-41 nhr-6 nhr-85

Genes expressed at this stage: WBPaper00006525 (10):
acdh-7, alh-1, egl-19, kel-3, let-754, scd-1, sel-15, tdo-2, ttyh-1, Y32H12A.8

Genes expressed at this stage: WBPaper00026763 (7):
mlt-10, mlt-11, mlt-8, mlt-9, nas-37, qua-1, xrn-2

Genes expressed at this stage: WBPaper00027683 (5):
hmg-1.1 hmg-6 ZC204.12 ztf-1 ztf-2

Genes expressed at this stage: WBPaper00027758 (23):
- acer-1 (Acetyl-CoA hydrolase)
- aco-2 (putative aconitate hydratase, mitochondrial)
- akap-1 (KH domain-containing protein akap-1;Tudor domain-containing protein)
- C09B8.4 (Transmembrane protein 53)
- C17E7.9 (uncharacterized protein)
- col-178 (Nematode cuticle collagen N-terminal domain-containing protein)
- eef-2 (Elongation factor 2)
- epi-1 (Laminin-like protein epi-1)
- F31D4.2 (Sugar phosphate phosphatase)
- hch-1 (Zinc metalloproteinase nas-34)
- hsp-3 (Heat shock 70 kDa protein C)
- lea-1
- lelo-2 (Major facilitator superfamily (MFS) profile domain-containing protein)
- nca-2 (Ion transport domain-containing protein)
- pck-2 (Phosphoenolpyruvate carboxykinase)
- pdi-2 (Protein disulfide-isomerase 2)
- pdi-6 (Protein disulfide-isomerase A6 homolog)
- plag-15 (PhosphoLipase A2 Group)
- stha-3 (Conserved secreted protein)
- T03D3.5 (CUE domain-containing protein)
- T12G3.6 (RWD domain-containing protein)
- tbb-4 (Tubulin beta-4 chain)
- tni-1 (Troponin I 1)

Genes expressed at this stage: WBPaper00028754 (9):
grd-10 grd-16 grl-10 grl-15 grl-17 grl-5 grl-7 wrt-10 wrt-9

Genes expressed at this stage: WBPaper00028908 (4):
- nex-1 (Annexin)
- nex-2 (Annexin)
- nex-3 (Annexin)
- nex-4 (Annexin)

Genes expressed at this stage: WBPaper00029055 (78):
- smr-1 (Tudor domain-containing protein)
- Y116A8C.20 (C3H1-type domain-containing protein)
- dhhc-10 (Palmitoyltransferase)
- irx-1 (Putative iroquois-class homeodomain protein irx-1)
- ekl-4 (DNA methyltransferase 1-associated protein 1)
- aptf-2 (Transcription factor aptf-2)
- cdkr-3 (CDK5RAP3 protein homolog)
- ceh-91 (Homeobox domain-containing protein)
- trap-2 (Translocon-associated protein subunit beta)
- ger-1 (GDP-L-fucose synthase)
- ceh-74 (Homeobox domain-containing protein)
- ceh-21 (Homeobox protein ceh-21)
- lsy-2 (Zinc finger protein lsy-2)
- F29A7.6 (Protein F29A7.6)
- dnj-11 (DnaJ homolog subfamily C member 2)
- crh-1 (CREB homolog crh-1)
- ceh-45 (Homeobox domain-containing protein)
- ceh-49 (One cut domain family member)
- tab-1 (Homeobox domain-containing protein)
- ceh-32 (Homeobox protein ceh-32)
- znf-782 (C2H2-type domain-containing protein)
- zip-10 (Transcription factor zip-10)
- nhr-176 (Nuclear hormone receptor family nhr-176)
- pie-1 (Pharynx and intestine in excess protein 1)
- nhr-18 (Nuclear hormone receptor family member nhr-18)
- ess-2 (Splicing factor ESS-2)
- tlp-1 (Zinc finger protein tlp-1)
- tbx-39 (Putative T-box protein 39)
- rpa-2 (Replication protein A C-terminal domain-containing protein)
- sup-35 (Regulator of microtubule dynamics protein 1)
- let-607 (CREB-H transcription factor homolog let-607)
- mrpl-40 (Large ribosomal subunit protein mL40)
- C33A12.3 (DUF309 domain-containing protein;UPF0462 protein C4orf33 homolog)
- T07D10.3 (C2H2-type domain-containing protein)
- tra-4 (Zinc finger protein tra-4)
- ceh-41 (Homeobox domain-containing protein)
- nhr-119 (Nuclear Hormone Receptor family)
- ZK550.6 (putative phytanoyl-CoA dioxygenase)
- nhr-105 (Nuclear Hormone Receptor family)
- ccch-2 (C3H1-type domain-containing protein)
- rcat-1 (C2H2-type domain-containing protein)
- xpo-7 (Exportin-7)
- F38C2.7 (C3H1-type domain-containing protein)
- flwr-1 (Calcium channel flower)
- Y116A8C.19 (C3H1-type domain-containing protein)
- F13C5.2 (Bromo domain-containing protein)
- ceh-100 (Homeobox domain-containing protein)
- W08E12.7 (Peptidase M24 domain-containing protein)
- dve-1 (Homeobox protein dve-1)
- sex-1 (Steroid hormone receptor family member cnr14)
- lim-7 (LIM/homeobox protein lim-7)
- nhr-150 (Nuclear hormone receptor family member nhr-150)
- endu-1 (Endoribonuclease endu-1)
- nhr-57 (Nuclear hormone receptor family member nhr-57)
- K09H9.7 (C2H2-type domain-containing protein)
- rbm-26 (C3H1-type domain-containing protein;RRM domain-containing protein)
- ZK512.4 (Signal recognition particle 9 kDa protein)
- ceh-58 (Homeobox domain-containing protein)
- jmjd-2 (Lysine-specific demethylase 4)
- eyg-1 (Homeobox domain-containing protein)
- nhr-148 (Nuclear Hormone Receptor family)
- Y5F2A.4 (C2H2-type domain-containing protein)
- sprp-4 (C2H2-type domain-containing protein)
- ccch-3 (C3H1-type domain-containing protein)
- aptf-4 (Transcription factor aptf-4)
- nhr-180 (Nuclear Hormone Receptor family)
- nhr-102 (Nuclear Hormone Receptor family)
- med-1 (GATA-type domain-containing protein)
- moe-3 (CCCH-type zinc finger protein moe-3)
- fkh-2 (Forkhead box protein fkh-2)
- rpn-13 (Proteasomal ubiquitin receptor ADRM1 homolog)
- hmbx-1 (Homeobox-containing protein 1)
- nhr-62 (NR LBD domain-containing protein;Nuclear hormone receptor family member nhr-62)
- nhr-108 (Nuclear hormone receptor family member nhr-108)
- ceh-83 (Homeodomain-only protein)
- dct-13 (C3H1-type domain-containing protein)
- ceh-5 (Homeobox protein ceh-5)
- rop-1 (RNA-binding protein RO60)

Genes expressed at this stage: WBPaper00029386 (5):
ubxn-1, ubxn-2, ubxn-3, ubxn-4, ubxn-6

Genes expressed at this stage: WBPaper00030839 (24):
- acc-4 (Acetylcholine-gated ion channel acc-4;Ligand-Gated ion Channel)
- acr-14 (AcetylCholine Receptor)
- C01G6.4 (RING-type domain-containing protein)
- ccdc-149 (Coiled-coil domain-containing protein 149)
- F08G12.1 (Rab-like protein 6)
- F55C12.4 (uncharacterized protein)
- gpr-158 (G-protein coupled receptors family 3 profile domain-containing protein)
- lgc-46 (putative ligand-gated ion channel 46)
- mab-9 (T-box protein 12)
- mec-12 (Detyrosinated tubulin alpha-3 chain)
- mig-1 (Frizzled-4)
- mig-13 (Abnormal cell migration protein 13)
- nanp-1 (Phosphoglycolate phosphatase)
- nlp-15 (Neuropeptide-Like Protein)
- nlp-9 (Neuropeptide-Like Protein)
- rpy-1 (43 kDa receptor-associated protein of the synapse homolog)
- sto-4 (Stomatin-4)
- syg-1 (Ig-like domain-containing protein;Synaptogenesis protein syg-1)
- T19C4.5 (GLOBIN domain-containing protein)
- tig-2 (TGF-beta family profile domain-containing protein)
- trp-1 (Transient receptor ion channel domain-containing protein;Transient-receptor-potential-like protein)
- tsp-7 (Tetraspanin)
- twk-30 (Fibronectin type-III domain-containing protein)
- unc-77 (Sodium leak channel NALCN)

Genes expressed at this stage: WBPaper00030867 (5):
- hex-1 (Beta-hexosaminidase A)
- hex-2 (beta-N-acetylhexosaminidase)
- hex-3 (beta-N-acetylhexosaminidase)
- hex-4 (beta-N-acetylhexosaminidase)
- hex-5 (beta-N-acetylhexosaminidase)

Genes expressed at this stage: WBPaper00031066 (12):
glb-12, glb-4, glb-23, glb-18, glb-2, glb-11, glb-26, glb-8, glb-24, glb-20, glb-27, glb-1

Genes expressed at this stage: WBPaper00034649 (4):
C29F5.1, ctsa-1.2, F58H1.2, K08B12.1

Genes expressed at this stage: WBPaper00036257 (7):
nhr-136, nhr-153, nhr-154, nhr-206, nhr-207, nhr-208, nhr-209

Genes expressed at this stage: WBPaper00039866 (12):
- clip-1 (CAP-Gly domain-containing linker protein 1 homolog)
- dyf-17 (Verprolin)
- dyf-18 (Protein kinase domain-containing protein)
- F10E9.1 (uncharacterized protein)
- F55A4.3 (Stress-associated endoplasmic reticulum protein)
- F58E6.11 (uncharacterized protein)
- mks-3 (Meckelin)
- nssp-59 (Protein quiver)
- oac-59 (Acyl_transf_3 domain-containing protein)
- tmem-17 (transmembrane 17 domain-containing protein)
- tmem-231 (Transmembrane protein 231)
- Y53G8AM.4 (RING-type domain-containing protein)

Genes expressed at this stage: WBPaper00042278 (24):
mir-245, mir-246, mir-247, mir-248, mir-249, mir-253, mir-254, mir-255, mir-256, mir-257, mir-259, mir-260, mir-261, mir-262, mir-264, mir-265, mir-266, mir-267, mir-268, mir-269, mir-270, mir-271, mir-272, mir-78

Genes expressed at this stage: WBPaper00044287 (4):
C33A11.2, coel-1, rab-19, smim-14

Genes expressed at this stage: WBPaper00056905 (5):
- atg-18 (Autophagy-related protein 18)
- epg-4 (Ectopic P granules protein 4)
- epg-5 (Ectopic P granules protein 5)
- epg-9 (Autophagy-related protein 101)
- lgg-1 (Protein lgg-1)

Life stage: embryo Ce
The whole period of embryogenesis, from the formation of an egg till its hatch.
Identifier: WBls:0000003
Parent terms: is a C. elegans life stage occurring during embryogenesis; is a nematode embryo
Child terms with annotated genes: proliferating embryo Ce (418); elongating embryo Ce (634); fully-elongated embryo Ce (714)
